Organism: Homo sapiens
Source: miEAA, RNALocate mature

microRNAs (208):
hsa-miR-148b-3p, hsa-miR-16-5p, hsa-miR-191-5p, hsa-miR-671-5p, hsa-miR-21-5p, hsa-miR-330-5p, hsa-miR-424-5p, hsa-miR-296-5p, hsa-miR-128-1-5p, hsa-miR-30c-5p, hsa-miR-23a-3p, hsa-miR-19b-3p, hsa-miR-183-5p, hsa-miR-362-5p, hsa-miR-100-5p, hsa-miR-140-3p, hsa-let-7a-5p, hsa-miR-103a-3p, hsa-miR-324-5p, hsa-miR-186-5p, hsa-miR-584-5p, hsa-miR-767-5p, hsa-miR-33a-5p, hsa-miR-335-5p, hsa-miR-7-5p,
hsa-miR-20a-5p, hsa-miR-448, hsa-miR-324-3p, hsa-miR-1976, hsa-miR-125b-5p, hsa-miR-361-5p, hsa-miR-330-3p, hsa-miR-196a-5p, hsa-miR-199b-3p, hsa-miR-1293, hsa-miR-486-3p, hsa-miR-15b-5p, hsa-miR-942-5p, hsa-miR-1278, hsa-miR-486-5p, hsa-miR-429, hsa-miR-29c-3p, hsa-miR-130a-3p, hsa-miR-181c-5p, hsa-miR-615-3p, hsa-miR-194-5p, hsa-miR-320d, hsa-miR-1285-3p, hsa-miR-199a-5p, hsa-miR-1304-5p,
hsa-miR-203a-3p, hsa-miR-185-5p, hsa-miR-93-5p, hsa-miR-151a-5p, hsa-let-7c-5p, hsa-miR-30e-5p, hsa-miR-425-5p, hsa-miR-502-3p, hsa-miR-1306-3p, hsa-miR-320c, hsa-let-7g-5p, hsa-let-7b-5p, hsa-miR-19a-3p, hsa-miR-331-5p, hsa-miR-212-3p, hsa-miR-29a-3p, hsa-miR-107, hsa-miR-25-3p, hsa-miR-744-5p, hsa-miR-192-5p, hsa-miR-23b-3p, hsa-miR-502-5p, hsa-miR-675-5p, hsa-miR-181a-5p, hsa-miR-31-5p,
hsa-let-7i-5p, hsa-let-7d-5p, hsa-miR-505-3p, hsa-miR-24-3p, hsa-miR-365a-3p, hsa-miR-148a-3p, hsa-miR-361-3p, hsa-miR-18b-5p, hsa-miR-378a-5p, hsa-miR-20b-5p, hsa-miR-95-3p, hsa-miR-28-3p, hsa-miR-106b-5p, hsa-miR-652-3p, hsa-miR-497-5p, hsa-miR-132-3p, hsa-miR-1301-3p, hsa-miR-221-3p, hsa-miR-532-3p, hsa-miR-873-5p, hsa-miR-452-5p, hsa-miR-766-3p, hsa-miR-423-3p, hsa-miR-141-3p, hsa-miR-455-5p,
hsa-miR-99a-5p, hsa-miR-18a-5p, hsa-miR-660-5p, hsa-miR-1-3p, hsa-miR-22-3p, hsa-miR-181d-5p, hsa-miR-128-3p, hsa-miR-15a-5p, hsa-miR-101-3p, hsa-miR-92b-3p, hsa-miR-455-3p, hsa-miR-99b-5p, hsa-miR-374b-5p, hsa-miR-130b-3p, hsa-miR-941, hsa-miR-339-3p, hsa-miR-219a-2-3p, hsa-miR-574-3p, hsa-miR-92a-3p, hsa-miR-10b-5p, hsa-miR-320a-3p, hsa-miR-30b-5p, hsa-miR-27b-3p, hsa-miR-135b-5p, hsa-let-7f-5p,
hsa-miR-135a-5p, hsa-miR-484, hsa-miR-1307-3p, hsa-miR-590-5p, hsa-miR-224-5p, hsa-miR-199b-5p, hsa-miR-200a-3p, hsa-miR-98-5p, hsa-miR-33b-5p, hsa-miR-877-5p, hsa-miR-345-5p, hsa-miR-767-3p, hsa-miR-454-3p, hsa-miR-331-3p, hsa-miR-340-5p, hsa-miR-28-5p, hsa-miR-503-5p, hsa-miR-26a-5p, hsa-miR-615-5p, hsa-miR-146b-3p, hsa-miR-215-5p, hsa-miR-197-3p, hsa-miR-582-3p, hsa-miR-32-5p, hsa-miR-17-5p,
hsa-miR-188-5p, hsa-miR-27a-3p, hsa-miR-222-3p, hsa-miR-532-5p, hsa-miR-96-5p, hsa-miR-196b-5p, hsa-miR-193a-5p, hsa-miR-421, hsa-miR-378a-3p, hsa-miR-1287-5p, hsa-miR-375-3p, hsa-miR-589-5p, hsa-miR-126-3p, hsa-miR-140-5p, hsa-miR-339-5p, hsa-miR-301b-3p, hsa-miR-151a-3p, hsa-miR-548e-3p, hsa-miR-125a-5p, hsa-let-7e-5p, hsa-miR-338-3p, hsa-miR-629-5p, hsa-miR-30d-5p, hsa-miR-200b-3p, hsa-miR-146b-5p,
hsa-miR-200c-3p, hsa-miR-574-5p, hsa-miR-342-3p, hsa-miR-374a-5p, hsa-miR-423-5p, hsa-miR-210-3p, hsa-miR-342-5p, hsa-let-7c-3p, hsa-miR-122-5p, hsa-miR-105-5p, hsa-miR-26b-5p, hsa-miR-338-5p, hsa-miR-34a-5p, hsa-miR-199a-3p, hsa-miR-125a-3p, hsa-miR-149-5p, hsa-miR-944, hsa-miR-193b-3p, hsa-miR-29b-3p, hsa-miR-664a-3p, hsa-miR-628-3p, hsa-miR-182-5p, hsa-miR-363-3p, hsa-miR-181b-5p, hsa-miR-152-3p,
hsa-miR-193a-3p, hsa-miR-301a-3p, hsa-miR-30a-5p, hsa-miR-106a-5p, hsa-miR-10a-5p, hsa-miR-320b, hsa-miR-582-5p, hsa-miR-205-5p

microRNA set: Cytoplasm
